Gene set: H3K36me3 ES-Bruce4 mm9
Species: Mus musculus
Database: Enrichr library ENCODE Histone Modifications 2015
Set type: genes marked by a histone modification in a cell type, from ChIP-seq
Resource: http://genome.ucsc.edu/ENCODE/downloads.html

Genes (2000):
Aplp1 Rec8 Preb 4930579G18Rik Il11ra1 Fancd2 Cchcr1 Gm6525 Syce2 Trmt11 Birc2 Zfp82 Zscan25 Snhg9 Arhgdia Tma7 Zfp868 Higd2a Prmt5 Mir101a Gng14 Slx4ip Kti12 Zfp72 Purg
Socs3 6230400D17Rik Slc45a4 Urah Setx Fer Dzip3 Cdkn1b Pphln1 Zfp568 Bcas2 Gpr107 Snora24 Mir3066 Mre11a Nrn1l Isyna1 Gm16523 Gm10416 Polg2 Spmip1 Prdx5 Cops8 Tasor Lsmem1
Nucks1 Cog4 Gsto2 Casp2 Cnot1 Pgam1 Rxylt1 Rpl7a Mir1190 Mir23b Eci1 Cox14 Snord2 Golgb1 Sipa1l2 Snora20 Gfer Slc3a2 Rhno1 Mir367 Prmt7 Wnk3 Foxm1 Mir183 Kcnrg
Nudcd2 Nmt1 Xab2 4933406J10Rik Nip7 Anapc2 Gtf2h5 Ccnl2 Zfp36l2 Mirlet7a-1 Med18 Cox7c Haus3 Snord22 Fbxl6 Sf3a3 Ndufab1 Snord58b Snora78 Cep55 Cd276 Ubxn1 Zbtb41 9130401M01Rik Aldoc
Rrn3 Snord100 1700067K01Rik Prss53 Slc39a1 Rfc4 Hypk Tmem183a Fbxo21 Eda2r Mir182 Snord49b Zbtb9 Mir1964 Galnt4 Rps4x Ep300 Hspa8 Mir294 Serpina3m Gm3219 Sdc4 Dlat Srp72 Tfip11
Yy2 Mir324 Wdr45 Krt10 Med26 Rps2 Limk2 Nipa2 Znfx1 Araf Necap1 6430550D23Rik D8Ertd738e Mrpl15 Phrf1 Cherp Sap25 Ctxn1 E2f7 Tomm20 Elp1 Slc25a5 Smim7 5730408K05Rik Ubxn6
Edc4 Crk Pin1 Zfp639 Exosc3 Park7 Zfp74 Cdo1 Nxf1 Tubb4b Sh3bgrl3 Ube2q1 Top2a Gins2 Sec61a1 Hnrnpa1 Utp23 Mrpl34 Bicral Mir1b Tecr Gm12359 Glce D030056L22Rik Usp21
Plin2 Atp6v1g1 Kat8 Mis12 Prelid3b Mir497 Srxn1 Pkm Mir3060 Mydgf Prkcsh Polr2k Ppm1d Edf1 Josd1 Klhl9 Zfand2a Adprm Lpar6 Atox1 Zranb2 Pds5a Khdrbs1 Mir1981 Psmd14
Impdh2 Mrpl49 Tedc1 6030458C11Rik Acp4 AV051173 Ipmk Sltm Copg1 Maml1 Tob1 C1qtnf12 Kat2a Armcx1 6430562O15Rik Mir133a-1 Dmac1 Mrps6 Mir3572 Tmem240 Anapc16 Chmp2a Tle4 Snapc3 Khdc4
Dnajc9 Pars2 Polr1g Ankrd50 Ddx21 Zswim1 Snord57 Mir17 Dph2 Mir302a Setdb1 Tbcel Sap18 Mirlet7g Dctn2 Bola2 Gmnn Wnk4 Pygo2 Actl6a Stard5 Ptov1 Rpl26 Eif3j2 Prdx2
Snora21 Afg3l2 Mbtps1 Zrsr2 Gna12 Tspan31 Msh6 Zfp740 Rpl11 Ppan Ccnl1 Gpn3 Elobl Map10 Uqcc2 Rpl17 Mir298 Tmem203 Zfp715 4933405D12Rik Trub2 Dancr Amd2 Alg10 Snora69
Rpl23 Zfp322a Saal1 Brk1 Ly6g5b Elof1 Ipo4 Snapc5 Slbp Sumo2 Praf2 Dok3 Med4 Yipf2 4933400F21Rik Ifitm2 Smc3 Mir3064 Pibf1 Rpl35 Mir761 Rtca Actb Snord93 MIR3096
Sh3d19 Slc16a13 Cox6c Gng5 Reno1 Eif1a Dcun1d5 Acadvl Tmem179b Slc41a1 Nom1 Recql4 Fermt3 Aifm1 Atp13a3 Utp3 Smc4 Mir27b Rbm4 Rnf151 Aasdhppt AI450353 Clp1 Nif3l1 Mir15a
Eef1a1 Tcf7 Snord33 Cep89 Ccdc186 Edrf1 Mir3068 Nus1 Ifi35 Cep192 Rbbp6 Nop10 Oaz1 Noxred1 Jpt1 Rps15 Rpl13 Usp48 Lmnb2 Cox5b Zfp106 Ptrh2 Mir374c Nup88 Opa3
Selenok Myg1 Sephs2 Dr1 Mir106a Mettl6 Gba1 Snora5c Msantd4 Inpp5e 4930513N10Rik Acp1 Mir22 4933408J17Rik Mir140 Mapkap1 Slc25a46 Mpzl2 Snora75 Apobec1 Rbmxl2 Oaz1-ps Tmem81 Zfp36 H2az1
Arid3b Cdca5 Shq1 Got2 Il6st Mdm2 Mad2l1 Slc10a7 Mir3112 Dnd1 Cs Efnb3 4931440J10Rik Scpep1 Mir5136 Ddhd2 Taf15 Med8 Snord73a Aimp2 Rilp Mmp14 Rpl12 Ccdc154 Abt1
Wnk1 Mir343 Klf3 Alkbh3os1 Armcx2 Mir295 Tex54 Mir145a Emsy Mfng Cops3 Gps2 Acads Cnot9 Fgf4 Rbm3os Prps1l3 Slc38a6 Snhg15 A830082N09Rik Slc7a6os 4930413G21Rik 4931431C16Rik Mblac1 Zbtb2
Prr22 Bclaf1 Mir3063 Rplp1 Thap11 Cacna1d Snora81 Cox8b Iqck Gdap10 Rbx1 Rce1 Coa4 Peg3os Ccdc85b Ftl1 Dpp3 Snora70 Txn1 Ssr3 Mir744 Nek3 Ing4 Bcap31 Mtmr9
Txn2 Prss42 Ankrd12 Gpr21 Gcsh Rbmxl1 Gpaa1 G3bp1 Harbi1 Mir1306 Cdca7 Ficd Mir700 Sqstm1 C920021L13Rik Thoc2l Tpt1 Csnk1a1 Hspd1 Mettl18 Parpbp Clcn1 Mir219a-2 Bltp2 Luc7l
Zfp646 Rps9 B130034C11Rik Snord49a Fat1 Snord82 Arhgef39 Ptma Hdac3 Sf3b2 Tceal9 Rpl7l1 Gadd45b 3110009E18Rik Sult1a1 R3hdm2 Mir141 Xkr6 Rrp1 Eif4a1 Snord12 Mir3474 Snip1 Gabarapl2 Gemin2
Snord34 Mgat2 Txlng Zfp281 BC005537 Hnrnpc Cideb Atg13 Snora61 Atp5f1d Snord99 Rmp24 Noxo1 0610009L18Rik Nubp1 Tnfrsf4 Rpl41 Nemf Enc1 4931403G20Rik Itga10 Lsm14a Tmem242 Prdx1 Qtrt1
Cnppd1 Pitrm1 Snord53 Mir207 Nop9 Stmn1-rs1 Mrpl9 Rpl29 Mir466i Ppif Tmem170 Snord32a Trp53inp1 Limd2 Khnyn Snord19 Dhx40 Hs6st1 Uba2 Snora43 DEAR1 Pcp2 Snord83b Naaladl1 Ube2v1
Btf3 Naa30 4930539J05Rik Il17d Polr3h Eef1b2 Nfs1 Cox8a 2410137M14Rik Slc25a22 Nit1 Mir25 Slc25a10 Rars2 Tmed2 Med1 Mir328 Mir30e Gadd45a Coa5 Wbp11 Mrpl43 Slc27a3 Nlgn3 Rdh11
Twnk Kat5 Ubxn2a Pbk Atg4d Orai1 Zfp706 Champ1 Mir24-1 Dclre1b Airn Mrpl16 Mir467f Ndufb4 Trir Ndufs2 Tm6sf2 Bub1 Hspa13 Katnal2 Zswim9 Nudt17 Rps6 Yy1 Traf4
D7Ertd143e Mrps14 Rexo5 Znrd2 Snord92 Mepce Naa38 Xpc Zfp708 Mir302b Hsf5 Gm11944 Gabpb2 Mcam 1700094J05Rik 9430083A17Rik Ints5 Alg5 Mir30c-1 Phf3 Eif2d Cox6a1 Sbds Ube2e3 Slx1b
Ppp1r10 Mir28b Lcorl Ascc1 Rps6ka1 Pdrg1 Snord38a Eif3i Kbtbd7 Scarna10 Cenatac Amd1 Mrpl20 Gjb4 Tmem214 Snord61 Dvl2 Tuba1b Rpl31 H2aj Ddx19a Chml Airim Mcm4 Itpr1
Med11 Atp5mc2 Ndor1 Pum1 Ccnq Slc5a3 Igf2bp1 Ttc9c Mirlet7f-2 Snx16 Gtf3a Snord11 Naa40 5530601H04Rik Cnst Rpl24 Mir877 4632427E13Rik Gm12522 Mir1953 Zfp617 Ech1 9230116N13Rik Dnajb14 Rpl18
D330041H03Rik Gm17066 Terf2 Wsb1 Trim41 Nsd3 Smg9 Dxo Cfap97 Tsc22d1 Mrps21 Bloc1s2 Pet100 Dctn5 Lcmt2 Ctnna1 Rps19-ps3 Higd1b Sigmar1 Gm10548 Ooep Slc25a40 Sf3b4 Cort Clint1
Dag1 5430405H02Rik Exosc2 Fam162a Lrrc14 Snord45b Zfp672 Atp5pb P4hb Nek5 Snord89 Parn Ncbp2 Sf3a1 Marveld2 Mrpl28 Klhl26 Rex1bd Tceal8 Cct6b Hsd17b8 Ubqln2 Mir546 Selenoh Stk35
Fam89b Dapk3 Thada Smg8 Mir1905 Mir1982 Adgrl2 Gm20199 Lypla2 Nono Parp3 Slc25a11 Acrbp Sirt5 Pbdc1 Mipol1 Sir2l1 Lnx2 Prkaa1 Snord45c Zranb1 Tfb2m Pank2 Amdhd2 Mir1949
Thrap3 Snora23 Mir296 Zfp202 Rpusd3 Mtrr Cpeb3 Malsu1 Mir126a Tnk2 1810009A15Rik Snora74a H2ax Ube2frt Mrps26 Ccar1 Gm11517 Ddi2 Mocs3 Sh2b1 Sdhaf2 Rabggta Urb2 Fastkd1 Yif1a
Snord95 Zfp606 Atp5po Fbxo22 Gba2 Arhgap27 Ttc32 Mir291a Atp2a2 Atp5me Eif4ebp2 Mir1896 Ovca2 Dnase1 Dnajb7 Leng1 Tgfb1i1 1700109H08Rik Mvp Mir3094 Cnih2 D330023K18Rik Poln Hnrnpd Srsf2
Depdc5 Ppifos Sppl2b Garre1 B4galt3 Sars2 Ccn1 Zfp771 Gm5643 Cstf2t Mybl2 Zmat5 Zmym1 Gys1 Mt1 Mrpl17 Cox20 Rpl14 Sike1 Ubox5 Tceanc2 Etaa1 Pelp1 Eif3a Zfp653
Aatf Zfp688 Gpx4 Coxfa4l2 BC056474 Clasrp Spag1 Fbxo48 Rpp21 Rrh Uchl4 D430020J02Rik Rpl22l1 Srrm4os Katnbl1 Myo15a Mir451a Slc37a4 Manbal AI414108 Exosc6 Zfpl1 Hk2 Ltv1 Slx9
Nop58 Mrps23 Snora2b Zfp451 Snord7 Fkbp2 Sco2 Gtf2e1 Nfatc2ip Fn1 Zcrb1 Smad7 Pcbp2 Fastk Mir92-1 Mir702 D130020L05Rik Rrm1 Aen Snord71 Ppm1f Mir106b Dhps Fam3c Las1l
H3c15 Rpl28 Wdr3 Xrcc1 Taf1c Endog Fastkd3 Nop2 1700001G11Rik Gm10052 Dnaaf2 Anapc1 Atic Tut1 Acat2 Chchd1 Arid4a Rusc1 Ube2d2a Lrriq4 Purb Npff Ramacl Ndufa3 Prmt1
Scarna8 Akr1b1 Asrgl1 Acad8 Bahcc1 Fndc9 Qars1 Tssk3 Timm8b Mpp4 Zfp7 Snord72 Drosha Snx9 Dis3 Mir1936 Snora30 Slc61a1 Dynll1 Ppia Cdh3 Pex12 Slc25a2 Ccl25 Dmac2
Taf8 Oxsr1 Nedd4 Mir3473d Mir92-2 Pwwp2a Gpr151 Bricd5 Polr1h Ccn2 Srebf2 Jmjd8 Serinc4 Srsf6 Rpl39 Sphk2 Adhfe1 Ccnb2 Ubald2 Gm15401 Gnl1 Hs2st1 Hif1an Snora33 Pde12
Gm5512 Eef1e1 Mir200c Zbtb6 Spryd4 B4galt2 Ppp1r8 Snora15 Tomm22 Cacybp Fam229a Leng8 Cfap141 Nucb1 Slc35a4 Atp5pd Tut7 Mss51 Mir3108 Ankrd11 Mrps17 Scarna9 Iqgap3 Ptprcap Sf3b5
Angptl7 Ssbp1 Nek9 Mir205 Pptc7 Gng13 Il18bp Ino80 Naa25 Gm15350 Cxxc1 Epb41l4aos Slmap Ybx3 Lrrtm2 Mir124a-1 Tomm70a Cd2bp2 Snord55 Rbm3 Slc25a39 Tmc4 Pml Slc4a1ap Decr2
Rif1 1700052K11Rik Ubc Pnn Atp5mc1 Cnot6 Gnl3 Tmem223 4931440P22Rik Ppcdc A230056J06Rik Ppox Zfp207 Dcxr Atp6v0c Mir7-1 Mtrf1l Stn1 Timmdc1 Nedd8 Trmt10c Rpl22 Snora64 Yars2 Prelid1
Serbp1 Gm15471 Cenpf Chd8 Rgp1 Nob1 Dars2 Rdm1 Tomm40 Spg7 Zfp655 Cdk4 Ccdc51 Rpl6 BC029722 Trim24 Scn1b Pnrc2 Mir93 H3f3b Slc25a36 Camk2g Dpm1 Mir1224 Clta
Prrc2a Ddit4 Pimreg Mrps30 Snrpg Rpl10 Mir195a Rnps1 BC020402 Eif4ebp3 BC055324 Rptn Lsm14b Mir704 Tet1 Iffo1 MIR3096B Naa10 Nphs1os Drg1 Comtd1 Mir3077 Platr14 Snord37 Cdc42bpg
Rpl7 Meaf6 Fubp1 Tmem208 Gm15421 Mir697 Renbp Atf5 Nkiras2 A930007I19Rik Alg3 Wdr77 Usp7 Psmd2 Zfp526 Grsf1 Adam1a Snord16a Baz2a Mir5114 Snord87 Zc3h10 Babam1 Rps29 Topors
Mgat4a Ubfd1 Setd1a Rpl30 Zw10 Naa35 Rab7 Acaca Tcp1 Fbrs Mif4gd Gm10336 3110056K07Rik Ppih Rpl34 Manf Sec61b Dido1 Cstf3 Gas5 Pomgnt1 Mir1967 Fam216a Hnrnpdl Mir98
Gm4285 Serac1 Gfpt2 Rybp Nme4 Snora41 Mir23a Mmab Mirlet7e Pfdn2 Cdk7 Mir5098 Snx3 Epm2aip1 4930455C13Rik Tsen54 Leap2 C1qbp Tmem86b Gatad2b Dus2 Thtpa Asxl2 Zfp574 Kat6b
Sae1 Clhc1 Dsn1 G530011O06Rik Tfam Zfp57 Dzip1 Zmat2 Chchd10 Pex5 Mir301 Helz Pole4 Spmip10 Kazn Mir19a Cep135 Vps37a Urm1 Cldn25 Rdh5 Snord68 Gm12238 2310033P09Rik Rpl36al Rpl36a
Snhg6 Rnaseh2a Bacc1 Eif4a2 Hint1 Snord110 Zglp1 Rbm4b 2410004B18Rik Timeless AI837181 C78339 Ssr2 Dkc1 Rpl27 0610005C13Rik Mir686 Rabl3 Rrm2 Rabggtb Os9 Mcm8 D4Ertd617e Eif4a3 Rlf
Mir3074-2 Hnrnph2 Atp5f1e Rtraf Rrp36 Tmsb10 Gtf2h3 Snord35a Hmmr Pgp Pgpep1 Sapcd2 Nabp2 Xist Mt2 Pus3 Dnajc19 Mir29b-1 Mrps34 Elmo3 Arhgef2 Prpsap1 Atp5f1a Bms1 Mettl25b Canx
Rps27rt Ccdc117 Sec61g D930015M05Rik Ctbp2 Zfp280b Nop14 Urgcp Snora28 Tmem185b Mir16-2 Pcna Mdp1 AY074887 Casc3 Aup1 Dhrs1 Cavin4 Smim18 Eif4ebp1 Rab24 Gpr18 Slx4 Psmg1 Heatr3
Apbb3 Rptoros Gna13 Snord65 Upf3a Fez1 2010320M18Rik Spry4 Utrn Mir125a Slf2 Ajuba Gpx1 Mir194-1 Abhd8 Hmgn2 Vcpip1 Tmem167b Snord64 Entr1 Snhg1 Cfl2 Eif2s3x Mir363 Mir374b
Coq4 Bex3 Snord42b Mir33 Sinhcaf Lrrc46 Mir5121 Cramp1 Pdf Fbxo25 Rtel1 Naa15 Rps21 Wrn Baiap2l2 Naa20 Adprh Proca1 Kdm3a Tusc2 Zfp668 Rab21 Snora16a Ddah2 Msh3
Zrsr2-ps1 Snora34 Snord91a Syf2 Cenpm Hscb Ssrp1 Mir3078 Slc39a2 Epn1 Prdx6 Ormdl1 Kcnj14 Coxfa4 Zbtb22 Snora36b Osgep Atp6v0c-ps2 Lcat Snord69 Stxbp2 Nsd2 Phykpl Anapc5 Secisbp2
Scarna13 Gnas Zscan18 Selenos Neurl2 Marchf5 Drg2 Orc3 Prpf8 Tmem222 Ubr5 Ociad1 Mir5134 Tlk2 Qtgal Zfp622 Frey1 Tmem184c Rida Snord52 Rnf225 Hyou1 Eno1b Mknk2 Msmp
Abhd1 A930041C12Rik Pla2g1b Mir103-2 Arhgap23 Zscan12 Nutf2-ps1 Hspb1 Maf1 Snora68 Irf2bp1 Spta1 Nutf2 Neto2 2510002D24Rik Ecm1 Rsrc2 Ssbp3 Zbtb24 Akap12 Lman1 Ppp1r15a Fbxl12 Mcl1 Gjc2
Ddx39a Zfp35 B3galt4 Mrps24 Micos13 Rps20 Hcfc1 Htr2b Platr7 U2af1 Cox15 Aaas Tefm Mrpl3 Zfp961 Pmch Haspin Wdr83 Mir144 Cep95 Dhdh Dqx1 Rpusd2 Angptl8 E330033B04Rik
Plekha7 Rpusd4 Elac2 Ppil2 Acap3 Flad1 Sdhd Gpr19 Plekha4 NAT6 Mir17hg Nr1h2 Snord15b Amt Ash2l Eif3j1 Zfp599 Ccar2 Slc26a10 Mcts2 Crybg3 Ppp4r1 Strap Zcchc10 Tom1
Pcbp1 Aurkaip1 Dhfr Alpl Hnrnph1 Epop Mdh2 Eif2b1 Ide Rpl37 Mir32 Svil Kbtbd6 Ywhah Gm5901 Hspbap1 Snord47 BC003965 Mir29a 5730405O15Rik Mir215 Spaca6 Ube2d-ps Pggt1b Ino80e
Nelfe Med23 Ppp1ca Psmg2 Noc3l Cnot12 Dhcr24 Tbxa2r E2f4 Nkiras1 Mir3473a Cox7b Ankrd49 Srek1 4930444M15Rik Tonsl Gnpat Gm5801 Nlk Mmgt2 Rbpms Nubp2 Mir24-2 Apoe Mir1968
Arhgap5 Tatdn2 Ranbp6 Ift80 Txlna Ankrd42 Gm16982 Hsp90aa1 Snhg8 Snx17 Anp32b Uqcrb Ncor1 Mgme1 Aff4 Mir302d Phb1 Mir26a-2 1110038B12Rik Ubap1l Akr1a1 Mir20b Ckap5 Mirlet7f-1 Mir18
Tmem38a Ccer2 Fbxo15 Mir421 Sco1 Hmgb2 Nlrc3 Hdac4 Kri1 Cox11 Bcas3 Mir719 2210409E12Rik Mrpl10 Gm7367 Sack1e Mir15b Mir16-1 Mir27a Tbp Mapk1 Luc7l3 Matr3 Mir3058 Ubqln4
Ticam1 Mir186 Btbd6 Nras Tmx2 Irf9 Cops6 Tmem97 Ppa1 Cox18 Mir706 Klhl8 Snora31 Mir19b-2 Rrp9 Mir196a-1 Mir3061 Snord17 Slc16a1 Ipo7 Snhg4 A930013F10Rik Dctpp1 Eif2s2 Psmb1
Prorsd1 1700007J10Rik Marchf7 Fscn3 Fdx2 Ppib Mir1a-2 Sat2 Snord42a Acad10 Ube2l3 Kbtbd3 2810013P06Rik Atp5mf Rpn1 Mir1192 Rpl19 Taf7 Zfp850 Coa6 Tfpt Trmt13 Mir3074-1 Snord8 Atp6v0b
Cul7 Snrpd1 Aebp2 Tfrc Tex19.1 Mir3069 C130036L24Rik Nr3c1 Zfp652 Mir210 Tmem230 Nop16 Rplp2-ps1 Pigm Gm2518 Bub3 Cenpi Sp3os Spata25 Kif14 Pnldc1 Srsf3 Snu13 Zfp39 Tmed7
Cops7a 1110002L01Rik Cct6a Slc25a17 Tmem209 Fam32a Lin37 Fcer1g Mir1930 Bhlhe40 Morc2a Sidt2 Rps4l Zfp866 Lman2 Mir3082 Copa Ash1l Itpripl1 Rab30 Ppid Gar1 Ppp4c Atp6v1h Srsf10
Zc3h18 Smim26 Zfp42 Snora26 Strbp Cntf Xbp1 Ddx59 Mir290a Selenof Slc22a17 Zfp952 Cip2a Bax Ccdc121 Aldoa Mir20a LOC106740 Sart3 Abcd1 Bhlhb9 Arl14epl Adh5 Rfc3 2410021H03Rik
Aoc2 Vars1 Sumf2 Bex4 Wdr18 Guf1 Pfdn1 Gpatch8 Ints1 Mir3057 Dbi Atrx Fan1 Mir19b-1 Pop1 Cyba Lsm1 Mir293 Cnot7 Lime1 Snord70 Snora19 Ahcy Rps23 Cd68
Fau Atp5f1b Macroh2a3 Msl2 Ndrg3 Etv3 Mul1 Zfp654 Prmt3 Tgoln2 Mirlet7d Eno1 Srebf1 Cbfa2t2 Abcf2 Mir1894 Zbtb8os Ppp4r1l-ps L1td1 Atf4 Ddias Akap19 Lyset Mir1839 Crebzf
Cpt1b Otud6b Mterf4 Sv2a Ireb2 Snord35b Wac Hspb6 Scarna6 Tmem234 Ddx28 Zfp41 Trim59 Atat1 Chd2 Tgoln1 Ccdc112 Ifitm5 Cep76 Gdi1 Mir664 Adnp Pias4 Trib3 Mtmr7
Mir3091 Hat1 Smarcad1 Hax1 Pim1 Nup155 Tmem210 Adsl Eri2 Stk11 Cox6b1 Chchd5 Dnajb4 Mir291b 4930549G23Rik Snora44 Snora65 Zfas1 Tti1 Rps26 Ube2c Uba52 Tmem258 Mkrn1 Avpi1
Rps3a1 Ints14 Sap18b Snord4a Dcaf12 Nfya 4933416M07Rik Kif20a Arf6 Mir674 Slc52a2 Rplp2 1700034P13Rik Gid8 Senp3 Mir99b Mir677 Zfp553 Ears2 Gnpda1 Trnt1 Zc2hc1b Socs2 Utp25 Zfp692
Triml1 Gm6644 Taf1 Cope Ube2d3 Zfp830 Rpl32 Lsm7 Eif4b Ctsl Irf2bpl Stk35os1 Papola Tubb2b Krtcap3 Rbm34 Ddx39b Atp5mc3 Mpv17l2 A230056P14Rik Spcs3 Rbm39 Cxcl17 Zup1 Leng9
Hap1 Psmd6 Brd8dc Kis2 Mrpl45 Bckdk Fastkd5 Hyal1 Phkg1 Ube2s Mir101b Wfdc2 Dph7 Fadd Snord73b Yipf5 Dusp11 Snhg5 Ccnh Hspe1 Gapdh Hapstr1 Mir5119 Mir1902 Rsl24d1
Mars1 Alg2 Gnb1l Lin7b Gm6793 Clpp Mir3062 Snord88c Mir335 Cog8 Snord67 Actg1 Zfp444 Dgcr8 Sarnp Tpx2 Atp7b Jpt2 Wdr27 Smim15 Mir18b Cenpa Hdac6 Acbd6 Rnf20
Tma16 Twf1 Mir96 Mir320 Baz1b Cnbp Mir1960 Snora62 Mrps27 Mrps16 Rpsa Mir3101 Brwd1 Tedc2 Lemd3 Vipas39 2810429I04Rik Snord88a 5830454E08Rik Trmt112 Usp11 Rbpj Eldr E230016M11Rik Kcnj13
Rad50 Mir150 Ip6k2 Igsf3 Zfp629 Moap1 Rpl21 0610030E20Rik Snx5 Myo18a Tubgcp5 Ktn1 Mir3960 Dnase2a Med24 Ric8a Pelo Snx18 Nup37 Acot9 Ddx24 Dhx9 Ccdc157 Cdc7 Mettl2
Psmc1 Ptprf Gzmm Snord90 Sra1 Hnrnpa0 Snhg3 Itgb1bp2 Cetn3 Ilkap Rpl10a Prdx3 Cfdp1 Ywhae Cldn20 Mir292 Hnrnpa3 Snora52 Nop56 4930565N06Rik Ndufs1 Supt16 Tomm5 Snora7a Hmces
Thyn1 Psip1 Ints15 Mapk14 Rpl15 Ppp2r2d Srfbp1 Unkl Mrto4 Aco2 Bbs10 Eif1 Tubgcp6 Rplp0 Setd1b 2610020C07Rik Sde2 Tstd1 Ccdc62 Lenep Gm3086 Psmd13 Ankhd1 Cirbp Zmym2
Stkld1 Rpl38 Cplane1 Med7 Ran Mir3076 Yipf3 Traf7 1600012H06Rik Bdp1 Rnf168 Mrps18b Ssmem1 Fxr1 Gcn1 Trmt1 3110021N24RIK Fus Spc25 Sirt3 AF357399 Srpk1 Mir103-1 Mir1898 Eaf1
Dmap1 Afg2b Gm10390 Nup107 H4c12 Wwc2 Nek2 Trmt5 Ypel3 Rps8 Cdca8 Etf1 Pim3 A730008H23Rik Gdap2 Mir302c Mettl8 Tkt Clptm1l Cryzl1 Rbm15 Rpl36 Cutc
